bilirubin transport
Sus scrofa, Gene Ontology annotations

The directed movement of bilirubin into, out of or within a cell, or between cells, by means of some agent such as a transporter or pore.

Identifier: GO:0015723
Parent terms: is a dicarboxylic acid transport; is a nitrogen compound transport
Aspect: biological process
Evidence codes: IEA electronic annotation

Genes annotated directly (1):
- ABCC2 (ATP binding cassette subfamily C member 2): involved in, IEA
